Pathway: O-linked glycosylation
Species: Rattus norvegicus
Database: Reactome, Enrichment Map gene sets
Identifier: 10185771
Note: members projected from human orthologs

Genes (115):
A4gnt, Adamts1, Adamts10, Adamts12, Adamts13, Adamts14, Adamts15, Adamts16, Adamts17, Adamts18, Adamts19, Adamts2, Adamts20, Adamts3, Adamts4, Adamts5, Adamts6, Adamts7, Adamts8, Adamts9, Adamtsl1, Adamtsl2, Adamtsl3, Adamtsl4, Adamtsl5,
B3galnt2, B3glct, B3gnt2, B3gnt3, B3gnt4, B3gnt5, B3gnt6, B3gnt7, B3gnt8, B3gnt9, B4galt5, B4galt6, C1galt1, C1galt1c1, Cfp, Chst10, Chst4, Crppa, Dag1, Fkrp, Fktn, Galnt1, Galnt10, Galnt11, Galnt12,
Galnt13, Galnt14, Galnt15, Galnt16, Galnt17, Galnt18, Galnt2, Galnt3, Galnt5, Galnt6, Galnt7, Galnt9, Galntl5, Galntl6, Gcnt1, Gcnt3, Gcnt4, Gcnt7, Large1, Large2, Mgat5b, Mmrn1, Mmrn2, Muc1, Muc13,
Muc15, Muc19, Muc2, Muc20, Muc4, Muc5ac, Muc5b, Muc6, Pofut2, Pofut3, Pofut4, Pomgnt1, Pomgnt2, Pomk, Pomt1, Pomt2, Qtgal, Rxylt1, Sbspon, Sema5a, Sema5b, Slc35a1, Slc35a4, Spon1, Spon2,
Sspo, St3gal1, St3gal2, St3gal3, St3gal4, St6gal1, St6galnac2, St6galnac3, St6galnac4, Thbs1, Thbs2, Thsd1, Thsd4, Thsd7a, Thsd7b
